# regulation of ribonuclease activity

Organism: Sus scrofa
Source: Gene Ontology annotations
Aspect: biological process
Evidence codes: IDA direct assay

Any process that modulates the rate, frequency, or extent of ribonuclease activity, catalysis of the hydrolysis of phosphodiester bonds in chains of RNA.

Genes annotated directly (1):
- OAS1 (2'-5'-oligoadenylate synthetase 1): involved in, IDA PMID:20844035

Identifier: GO:0060700
Parent terms: is a regulation of catalytic activity; is a regulation of RNA metabolic process
